# TG(20:1(11Z)/18:4(6Z,9Z,12Z,15Z)/22:5(4Z,7Z,10Z,13Z,16Z))

Organism: Homo sapiens
Source: Harmonizome dataset HMDB Metabolites of Enzymes
Set type: metabolite
Association: protein-metabolite associations by manual literature curation
Measurement: association by literature curation

Genes (34):
LIPF PNLIPRP1 LIPA APOE PNLIP P4HB PLB1 PNPLA3 APOB LPL LIPE LIPG CPT1A CETP MOGAT1 DGAT2 PNLIPRP2 CES1 APOA1 DGAT1 CPT1B APOC3 APOA4 MTTP APOA5
MOGAT2 CEL CD36 MGLL CPT2 SLC27A1 PNPLA4 MOGAT3 LIPC

Link: http://www.hmdb.ca/metabolites/HMDB50767
